Disease: combined oxidative phosphorylation deficiency 6
Species: Rattus norvegicus
Database: Rat Genome Database disease ontology annotations
Description: A combined oxidative phosphorylation deficiency that has material basis in hemizygous mutation in the AIFM1 gene on chromosome Xq26.1.
Identifier: DOID:0111502
Synonyms: COXPD6; mitochondrial encephalomyopathy due to combined oxidative phosphorylation defect 6; mitochondrial encephalomyopathy due to COXPD6; severe X-linked mitochondrial encephalomyopathy; X-linked mitochondrial encephalomyopathy
Parent terms: is a combined oxidative phosphorylation deficiency; is a X-linked recessive disease; is a mitochondrial encephalomyopathy
Evidence codes: ISO sequence orthology

Genes annotated directly (1):
- Aifm1 (apoptosis inducing factor, mitochondria associated 1): ISO from OMIM
